Organism: Pristionchus pacificus
Source: WormBase anatomy annotations

Genes expressed here (1):
- Ppa-hsd-2: WBPaper00061385

Structure: intestinal cell
any of 20 large epithelial cells which form a tube and are mostly situated as bilaterally symmetric pairs around the tubular lumen. Each of these cell pairs forms an intestinal ring ( II-IX int rings). The most anterior intestinal ring (int ring I), however, is made of four cells. Intestinal cells contain large nuclei with large nucleoli and numerous autofluorescent granules in their cytoplasm.
Identifier: WBbt:0005792
Parent terms: is a Cell; part of intestine
